Organism: Bos taurus
Source: Gene Ontology annotations
Aspect: biological process
Evidence codes: IEA electronic annotation; ISS sequence or structural similarity

Genes annotated directly (3):
- APOH (apolipoprotein H): involved in, IEA
- CD36 (CD36 molecule (CD36 blood group)): involved in, ISS
- MTTP: involved in, IEA; ISS

GO term: triglyceride transport
The directed movement of triglyceride into, out of or within a cell, or between cells, by means of some agent such as a transporter or pore. Triglycerides are important components of plant oils, animal fats and animal plasma lipoproteins.
Identifier: GO:0034197
Synonyms: triacylglycerol transport
Parent terms: is a acylglycerol transport
